Organism: Homo sapiens
Source: Harmonizome dataset HMDB Metabolites of Enzymes
Set type: metabolite
Association: protein-metabolite associations by manual literature curation
Measurement: association by literature curation

Genes (34):
PNLIP, PNPLA3, DGAT1, PNLIPRP1, LIPG, MOGAT1, MOGAT2, MTTP, MOGAT3, CPT1B, CD36, DGAT2, APOB, LIPA, SLC27A1, APOC3, MGLL, PNLIPRP2, CES1, APOA4, CEL, CETP, APOE, CPT2, APOA1,
P4HB, LIPC, LIPE, LIPF, LPL, CPT1A, PLB1, APOA5, PNPLA4

Gene set: TG(18:1(9Z)/20:3n6/20:5(5Z,8Z,11Z,14Z,17Z))
Link: http://www.hmdb.ca/metabolites/HMDB50077
